Noonan syndrome-like disorder with loose anagen hair 2
Danio rerio, Alliance of Genome Resources disease annotations

A Noonan syndrome-like disorder with loose anagen hair that has material basis in heterozygous mutation in the PPP1CB gene on chromosome 2p23.

Identifier: DOID:0080693
Synonyms: NSLH2; PPP1CB-RELATED CONDITION
Parent terms: is a Noonan syndrome-like disorder with loose anagen hair
Evidence codes: IEA electronic annotation

Associated genes (2):
- ppp1cb (protein phosphatase 1, catalytic subunit, beta isozyme): implicated via orthology, IEA based on PPP1CB (Hsa)
- ppp1cbl (protein phosphatase 1, catalytic subunit, beta isoform, like): implicated via orthology, IEA based on PPP1CB (Hsa)
